Organism: Homo sapiens
Source: DisGeNET, all sources
Class: Neoplastic Process

Score below 0.1, mostly text-mined (95):
ATN1, IGHV1-12, NANOG, POU5F1, KLF4, POU5F1P3, POU5F1P4, BMP2, DMRT1, GRN, HDAC1, MYC, PSMD10, SOX2, DND1, AFP, NR0B1, ALPP, ALPG, AR, ATM, CALD1, CDK1, CDH1, CDKN2B,
CDX2, CSE1L, CTNNB1, DHCR24, ELF4, ERCC1, GPC4, FGF2, FMOD, NR5A1, GABPA, GATA2, GDNF, GFRA1, GSTP1, MNX1, HMGA1, KRAS, LNPEP, MCL1, MEFV, MMP9, NFE2L2, NHS, PPP2R2A,
PTEN, RB1, RPE65, SNAI1, SRY, ZEB1, TCF12, TFAP2C, TIMP1, TP53, XIST, HMGA2, GFI1B, UTF1, CREG1, MBD2, PRPF4, NOG, PLAA, KAT5, GADD45G, CHEK2, CRIPTOP6, MESD, CBX5,
DNMT3L, GMNN, DCDC2, CHD7, REXO1, LSM2, GAS5, FSD1, LIN28A, METTL8, ASXL3, ITFG1, FSD1L, ZFP42, TIPRL, NANOS3, MIR367, MIR373, CHAC2, MIR375

Disease: Childhood Teratoma
UMLS: C2347762
